# Ropinirole

Organism: Homo sapiens
Source: Harmonizome dataset DrugBank Drug Targets
Set type: drug
Association: protein-drug associations by manual literature curation
Measurement: association by literature curation

An indolone that has formula C16H24N2O. (Chemical Entities of Biological Interest Ontology, CHEBI_8888)

Genes (17):
- CYP2D6 (cytochrome P450 family 2 subfamily D member 6 (gene/pseudogene))
- CYP1A2 (cytochrome P450 family 1 subfamily A member 2)
- HTR1D (5-hydroxytryptamine receptor 1D)
- DRD4 (dopamine receptor D4)
- HTR2B (5-hydroxytryptamine receptor 2B)
- HTR1B (5-hydroxytryptamine receptor 1B)
- DRD3 (dopamine receptor D3)
- DRD5 (dopamine receptor D5)
- HTR2C (5-hydroxytryptamine receptor 2C)
- HTR1A (5-hydroxytryptamine receptor 1A)
- ADRA2B (adrenoceptor alpha 2B)
- CYP3A4 (cytochrome P450 family 3 subfamily A member 4)
- HTR2A (5-hydroxytryptamine receptor 2A)
- DRD2 (dopamine receptor D2)
- ADRA2C (adrenoceptor alpha 2C)
- ADRA2A (adrenoceptor alpha 2A)
- DRD1 (dopamine receptor D1)

Link: http://www.drugbank.ca/drugs/DB00268
